Gene list: TG(20:4(8Z,11Z,14Z,17Z)/18:2(9Z,12Z)/22:5(7Z,10Z,13Z,16Z,19Z))
Species: Homo sapiens
Database: Harmonizome dataset HMDB Metabolites of Enzymes
Link: http://www.hmdb.ca/metabolites/HMDB55613
Set type: metabolite
Association: protein-metabolite associations by manual literature curation
Measurement: association by literature curation

Genes (34):
CD36 MOGAT3 CPT2 LIPA APOC3 CES1 DGAT1 APOA4 CPT1A PLB1 LIPF LPL CEL LIPG DGAT2 PNPLA4 LIPE CETP MOGAT1 P4HB PNPLA3 LIPC APOA1 PNLIPRP1 MOGAT2
CPT1B MTTP MGLL SLC27A1 PNLIP APOB APOE PNLIPRP2 APOA5
